Organism: Homo sapiens
Source: GTRD 20.06
Method: at least one ChIP-seq meta-cluster of the factor in the promoter, -1000 to +100 bp from the transcription start site

Bound genes (288):
ABCA7, AC011498.1, AC012358.3, AC016773.1, AC018653.3, AC020922.4, AC068724.1, AC138207.4, ACAP2, ACTN4, ACTR1B, ADAT3, AGK, AGK-DT, AHNAK, AL139099.4, AL161669.3, AL596094.1, AL627171.1, ANAPC5, AP1S2, AP2A1, APPBP2, APRT, APTR,
ARAP1, ARL3, ARPC5, ATG16L2, ATP5ME, BAZ1B, BCDIN3D-AS1, C2orf92, C5orf24, C8orf58, C9orf78, CANX, CCDC40, CCNDBP1, CDK13, CDK2AP1, CDK2AP2, CIAO3, CIC, CIRBP, CKS1B, CLCN2, CLCN6, CLSTN3, CNIH2,
CNP, COMTD1, COPS7B, COTL1, CROCCP2, CRYZL1, DALRD3, DDIT4, DHX34, DIP2A, DMWD, DNAJB1, DPCD, DYNC2I2, EEF1D, EIF2D, EIF4A1, EIF4ENIF1, EIF5, ENSG00000171570, ENSG00000186301, ENSG00000220804, ENSG00000226803, ENSG00000253603, ENSG00000259349,
ENSG00000259826, ENSG00000260778, ENSG00000264772, ENSG00000266929, ENSG00000267121, ENSG00000270705, ENSG00000273432, ENSG00000279753, ENSG00000279799, ENSG00000283635, EXD3, FAM117A, FAM20C, FANCA, FASN, FMNL1, FOXRED1, GADD45B, GBA1, GBA1LP, GDI2, GLIS3, GNG8, GOLGA5, GRK4,
GTF2I, HDGF, HDGFL2, HDLBP, HECTD1, HERC4, HIP1, HNRNPA1, HOXB9, INKA1, ISOC2, JMJD4, KAT6A, KAT7, KDELR3, KDM4B, KIF1B, KLF10, KMT2A, KMT5C, KPNB1, KPNB1-DT, LENG1, LINC03100, LOC105371062,
LRR1, MAF1, MAN1B1, MAN1B1-DT, MAP3K11, MAP4, MAPK1IP1L, MAPRE3, MARK3, MED13L, MFSD11, MIDN, MIR124-3, MIR191, MIR3190, MIR4479, MIR4492, MROH1, MTG2, MTHFR, MTMR12, MYDGF, NAGLU, NCKAP5L, NDUFAF3,
NLRX1, NME6, NOL6, NOP14, NOXA1, NT5DC2, PAK2, PARN, PARP2, PCBD2, PCBP2, PDE4A, PDE6D, PDE8A, PDZD7, PER2, PGK1, PLEKHH3, PNMA1, POLH, POLR2H, POLR2J4, POLR3K, PPIB, PPP6R1,
PRKACA, PRORSD1P, PSMG3, PSMG3-AS1, PTBP1, PTK2B, PXK, PXN-AS1, QRICH1, RAB40C, RAB4B, RABAC1, RARA, RELT, RGL1, RN7SL1, RN7SL2, RNF135, RNF34, RNPS1, RPL8, RPLP0, RPS20, RPS29, RPS6KB1,
RSAD1, RSBN1L, SAFB, SAFB2, SAMD11, SAP30L, SAP30L-AS1, SBNO2, SCAMP4, SEMA7A, SENP6, SEPTIN2, SERTAD2, SFXN2, SFXN3, SHARPIN, SHC1, SIGIRR, SLBP, SLC26A6, SLC35E2B, SMARCC1, SMOX, SMPDL3A, SNAP47,
SNORD54, SNRNP25, SNRNP70, SPAG1, SRCAP, SREK1, SRPRA, SRSF2, SSBP3, STAM2, STARD7, STAT3, STK11, STRIP2, TBC1D13, TBC1D16, THOP1, THRA, TIGD5, TIMM22, TMEM120A, TMEM219, TMEM42, TOB1, TOB1-AS1,
TONSL, TPM1, TRAF2, TRIM35, TRMU, TRNAU1AP, TTLL1, TUBB4B, TUBD1, UBALD2, UBE2I, UBTF, UIMC1, UNG, UQCC5, USP20, USP36, USP9X, VASN, VPS37C, VPS9D1, WIPI2, XPO5, XPOT, YJU2,
Y_RNA, ZFAND5, ZMYM2, ZNF143, ZNF143-AS1, ZNF276, ZNF513, ZNF532, ZNF555, ZNF606, ZNF606-AS1, ZNF687, ZNF687-AS1

Factor: PGM3 (phosphoglucomutase 3)
